Relations of Homo sapiens MED21 in curated interaction databases, through Pathway Commons

MED21 interacts with ABLIM1 (IntAct/BioGRID) [PMID 28514442, 33961781]; ACAD11 (IntAct/BioGRID) [PMID 24981860]; ACTA1 (HPRD) [PMID 11780067]; ACTL6A (HPRD) [PMID 11780067]; AFG1L (BIND) [PMID 15989967]; AKAP12 (BIND) [PMID 15989967]; ALDH8A1 (BIND) [PMID 15989967]; APOA2 (IntAct/BioGRID) [PMID 24981860]; APOC2 (IntAct/BioGRID) [PMID 24981860]; AR (BioGRID) [PMID 33640491]; ARC (HPRD) [PMID 11780067]; ATAD3B (IntAct/BioGRID) [PMID 24981860]; ATG16L1 (BioGRID) [PMID 30196744]; ATP5PO (BIND) [PMID 15989967]; BAGE3 (BIND) [PMID 15989967]; BIRC5 (IntAct/BioGRID) [PMID 28514442, 33961781]; BLOC1S6 (IntAct/BioGRID) [PMID 25416956]; BORCS6 (IntAct/BioGRID) [PMID 32296183]; BRCA1 (BioGRID/HPRD) [PMID 9159119]; BRD2 (BIND) [PMID 15989967]; BRD4 (BioGRID) [PMID 30554943, 32416067]; BRWD1 (BIND) [PMID 15989967]; BTF3 (HPRD) [PMID 2320128]; C12orf75 (BioGRID) [PMID 33961781]; CAGE1 (BIND) [PMID 15989967].
MED21 interacts with CBX4 (HPRD) [PMID 15175163]; CCN2 (BIND) [PMID 15989967]; CCNC (IntAct/DIP/BioGRID/HPRD) [PMID 9710619, 9734358, 10024883, 15175163, 17132730, 24981860 and 4 more]; CCNH (IntAct) [PMID 33707221]; CCNY (BioGRID) [PMID 33961781]; CDK11B (HPRD) [PMID 15175163]; CDK19 (IntAct/BioGRID) [PMID 15175163, 23602568, 24981860, 28514442, 33961781, 35271311]; CDK7 (IntAct/BioGRID) [PMID 9315662, 33707221]; CDK8 (IntAct/BioGRID/HPRD) [PMID 9315662, 9710619, 9734358, 10024883, 10198638, 10882111 and 10 more]; CDK9 (HPRD) [PMID 9872325]; CDKN1A (BIND) [PMID 15989967]; CFAP298 (BIND) [PMID 15989967]; CGAS (BIND) [PMID 15989967]; CITED2 (BIND) [PMID 15989967]; CKAP4 (IntAct/BioGRID) [PMID 28514442, 33961781]; CNR1 (BIND) [PMID 15989967]; CNTN1 (IntAct/BioGRID) [PMID 28514442, 33961781]; CRCP (BioGRID) [PMID 24981860]; CREBBP (BioGRID) [PMID 9710619]; CRYZL1 (BIND) [PMID 15989967]; CSNK1G3 (IntAct/BioGRID) [PMID 28514442, 33961781]; CSNK2A2 (IntAct/BioGRID) [PMID 26496610]; DDX39A (BioGRID) [PMID 32393512]; DHRS3 (IntAct/BioGRID) [PMID 28514442, 33961781]; DNAJC28 (BIND) [PMID 15989967].
MED21 interacts with DSCAM (BIND) [PMID 15989967]; EEF1A1 (BIND) [PMID 15989967]; EEPD1 (IntAct/BioGRID) [PMID 28514442, 33961781]; EFNA5 (IntAct/BioGRID) [PMID 28514442, 33961781]; ELAVL1 (BioGRID) [PMID 19322201]; ELOA (HPRD) [PMID 9305922]; ERCC2 (IntAct) [PMID 33707221]; ERCC3 (IntAct) [PMID 33707221]; ERICH5 (IntAct/BioGRID) [PMID 28514442]; ESR1 (BioGRID) [PMID 11867769]; ESR2 (BioGRID) [PMID 11867769]; EVA1C (BIND) [PMID 15989967]; EZR (BIND) [PMID 15989967]; FBXL19 (IntAct/BioGRID) [PMID 28514442, 33961781]; FBXW7 (BioGRID) [PMID 23322298, 25720964]; FOXO3 (BIND) [PMID 15989967]; FOXP4 (BIND) [PMID 15989967]; FYN (IntAct/BioGRID) [PMID 28514442, 33961781]; GAP43 (IntAct/BioGRID) [PMID 28514442, 33961781]; GART (BIND) [PMID 15989967]; GATA1 (IntAct/DIP) [PMID 17132730]; GET1 (BIND) [PMID 15989967]; GJA1 (BIND) [PMID 15989967]; GNAQ (IntAct/BioGRID) [PMID 28514442]; GNAZ (IntAct/BioGRID) [PMID 28514442, 33961781].
MED21 interacts with GTF2A1 (IntAct/HPRD) [PMID 11780067, 33707221]; GTF2A2 (IntAct) [PMID 33707221]; GTF2B (IntAct/BioGRID/HPRD) [PMID 9315662, 11780067, 33707221, 35271311]; GTF2E1 (IntAct/BioGRID/HPRD) [PMID 9159119, 11780067, 33707221]; GTF2E2 (IntAct/HPRD) [PMID 11780067, 33707221]; GTF2F1 (IntAct/BioGRID/HPRD) [PMID 9159119, 9315662, 11780067, 33707221]; GTF2F2 (IntAct) [PMID 33707221]; GTF2H1 (IntAct) [PMID 33707221]; GTF2H2 (IntAct) [PMID 33707221]; GTF2H3 (IntAct) [PMID 33707221]; GTF2H4 (IntAct/BioGRID/HPRD) [PMID 9159119, 11780067, 33707221]; GTF2H5 (IntAct) [PMID 33707221]; H2AC6 (BIND) [PMID 15989967]; H2BC11 (BIND) [PMID 15989967]; H2BC13 (BIND) [PMID 15989967]; HGS (IntAct/BioGRID) [PMID 32296183]; HLA-A (BIND) [PMID 15989967]; HMGN1 (BIND) [PMID 15989967]; HNF4A (BioGRID) [PMID 12101254]; HPCAL1 (IntAct/BioGRID) [PMID 28514442]; HRAS (IntAct/BioGRID) [PMID 28514442]; HTT (IntAct/BioGRID) [PMID 23275563]; IFNAR1 (BIND) [PMID 15989967]; IFNGR2 (BIND) [PMID 15989967]; IL10RB (BIND) [PMID 15989967].
MED21 interacts with INPP5A (IntAct/BioGRID) [PMID 28514442, 33961781]; ITPR3 (BIND) [PMID 15989967]; ITSN1 (BIND) [PMID 15989967]; KAT2B (BioGRID) [PMID 9710619]; KCNJ15 (BIND) [PMID 15989967]; KIF2C (IntAct/BioGRID) [PMID 28514442, 33961781]; KLF11 (IntAct) [PMID 32814053]; KRTAP6-3 (BIND) [PMID 15989967]; LAMA4 (BIND) [PMID 15989967]; LCA5L (BIND) [PMID 15989967]; LINC00479 (BIND) [PMID 15989967]; LSAMP (IntAct) [PMID 32814053]; MAGEA6 (BioGRID) [PMID 26871637]; MAGEB4 (IntAct/BioGRID) [PMID 25416956, 32296183]; MAP3K7 (BIND) [PMID 15989967]; MDFI (BIND) [PMID 15989967]; ME1 (BIND) [PMID 15989967]; MED1 (IntAct/DIP/BioGRID/HPRD) [PMID 10024883, 11780067, 15175163, 15989967, 17132730, 22939629 and 5 more]; MED10 (IntAct/BioGRID) [PMID 10882111, 14576168, 15175163, 24882805, 24981860, 28514442 and 3 more]; MED11 (IntAct/BioGRID/HPRD) [PMID 15175163, 22939629, 24882805, 24981860, 28514442, 33707221 and 2 more]; MED12 (IntAct/BioGRID/HPRD) [PMID 15175163, 20133760, 22939629, 24981860, 26496610, 28514442 and 2 more]; MED12L (IntAct/BioGRID) [PMID 24981860, 28514442, 33961781]; MED13 (IntAct/BioGRID/HPRD) [PMID 15175163, 22939629, 24981860, 28514442, 29568061, 33961781 and 1 more]; MED13L (IntAct/BioGRID) [PMID 15175163, 24981860, 28514442, 33961781, 35271311]; MED14 (IntAct/BioGRID/HPRD) [PMID 9734358, 10024883, 15175163, 22939629, 24882805, 24981860 and 4 more].
MED21 interacts with MED15 (IntAct/BioGRID/HPRD) [PMID 15175163, 24882805, 24981860, 28514442, 33707221, 33961781]; MED16 (IntAct/DIP/BioGRID/HPRD) [PMID 15175163, 17132730, 22939629, 24882805, 24981860, 28514442 and 3 more]; MED17 (IntAct/DIP/BioGRID/HPRD) [PMID 15175163, 17132730, 22939629, 24882805, 24981860, 28514442 and 3 more]; MED18 (IntAct/BioGRID/HPRD) [PMID 15175163, 15989967, 20133760, 22939629, 24882805, 24981860 and 4 more]; MED19 (IntAct/DIP/BioGRID/HPRD) [PMID 14576168, 15175163, 17132730, 21729782, 24882805, 24981860 and 5 more]; MED20 (IntAct/DIP/BioGRID/HPRD) [PMID 15175163, 17132730, 24882805, 24981860, 25281560, 28514442 and 3 more]; MED22 (IntAct/BioGRID/HPRD) [PMID 15175163, 22939629, 24882805, 24981860, 28514442, 33707221 and 2 more]; MED23 (IntAct/BioGRID/HPRD) [PMID 15175163, 24882805, 24981860, 25281560, 28514442, 33707221 and 2 more]; MED24 (IntAct/BioGRID/HPRD) [PMID 10024883, 15175163, 22939629, 24882805, 24981860, 28514442 and 3 more]; MED25 (IntAct/BioGRID/HPRD) [PMID 15175163, 24882805, 28514442, 33707221, 33961781, 35271311]; MED26 (IntAct/BioGRID/HPRD) [PMID 15175163, 21729782, 24882805, 24981860, 28514442, 33961781 and 1 more]; MED27 (IntAct/BioGRID) [PMID 15175163, 24882805, 24981860, 28514442, 33707221, 33961781 and 1 more]; MED28 (IntAct/BioGRID/HPRD) [PMID 15175163, 15989967, 20133760, 22939629, 24882805, 24981860 and 4 more]; MED29 (IntAct/BioGRID/HPRD) [PMID 15175163, 15989967, 22939629, 24882805, 24981860, 28514442 and 3 more]; MED30 (IntAct/BioGRID/HPRD) [PMID 12584197, 15175163, 15989967, 24882805, 24981860, 28514442 and 3 more]; MED31 (IntAct/BioGRID/HPRD) [PMID 15175163, 24882805, 24981860, 28514442, 33707221, 33961781 and 1 more]; MED4 (IntAct/BioGRID/HPRD) [PMID 15175163, 22939629, 24882805, 24981860, 25281560, 28514442 and 3 more]; MED6 (IntAct/BioGRID/HPRD) [PMID 9734358, 10024883, 15175163, 22939629, 24882805, 24981860 and 4 more]; MED7 (IntAct/BioGRID/HPRD) [PMID 15175163, 24882805, 24981860, 26186194, 28514442, 33707221 and 2 more]; MED8 (IntAct/BioGRID/HPRD) [PMID 15175163, 22939629, 24882805, 24981860, 28514442, 33707221 and 2 more]; MED9 (IntAct/BioGRID/HPRD) [PMID 14638676, 15175163, 24882805, 24981860, 27684187, 28514442 and 3 more]; MIEF1 (IntAct/BioGRID) [PMID 32296183]; MIS18A (BIND) [PMID 15989967]; MNAT1 (IntAct) [PMID 33707221]; MPZL1 (IntAct/BioGRID) [PMID 28514442, 33961781].
MED21 interacts with MTO1 (BIND) [PMID 15989967]; MYZAP (BioGRID) [PMID 24981860, 28514442]; NCAM2 (BIND) [PMID 15989967]; NRIP1 (BIND) [PMID 15989967]; NUP58 (IntAct) [PMID 32814053]; OSTM1 (BIND) [PMID 15989967]; PAG1 (IntAct/BioGRID) [PMID 28514442]; PALM (IntAct/BioGRID) [PMID 28514442, 33961781]; PAXBP1 (BIND) [PMID 15989967]; PCBD2 (IntAct/BioGRID) [PMID 20211142]; PDE10A (BIND) [PMID 15989967]; PDRG1 (BioGRID) [PMID 24981860]; POLR1E (BioGRID) [PMID 24981860]; POLR1G (BioGRID) [PMID 24981860]; POLR2A (IntAct/BioGRID/HPRD) [PMID 9159119, 9315662, 9710619, 24981860, 28514442, 33707221 and 1 more]; POLR2B (IntAct/BioGRID) [PMID 24981860, 33707221, 35271311]; POLR2C (IntAct/BioGRID) [PMID 24981860, 33707221, 35271311]; POLR2D (IntAct/BioGRID) [PMID 24981860, 28514442, 33707221, 35271311]; POLR2E (IntAct/BioGRID) [PMID 24981860, 33707221, 35271311]; POLR2F (IntAct/BioGRID) [PMID 24981860, 33707221]; POLR2G (IntAct/BioGRID) [PMID 24981860, 26496610, 33707221]; POLR2H (IntAct/BioGRID) [PMID 24981860, 33707221]; POLR2I (IntAct/BioGRID) [PMID 24981860, 28514442, 33707221]; POLR2J (IntAct/BioGRID) [PMID 24981860, 28514442, 33707221, 33961781]; POLR2K (IntAct/BioGRID) [PMID 24981860, 33707221, 35271311].
MED21 interacts with POLR2L (IntAct/BioGRID) [PMID 24981860, 33707221]; POLR2M (IntAct/BioGRID) [PMID 24981860, 28514442]; PPARGC1A (BioGRID) [PMID 14636573]; PRICKLE4 (BIND) [PMID 15989967]; PSMG1 (BIND) [PMID 15989967]; PTPN11 (IntAct/BioGRID) [PMID 28514442, 33961781]; PTPRG (IntAct/BioGRID) [PMID 28514442, 33961781]; PTRH2 (IntAct/BioGRID) [PMID 28514442]; RACGAP1 (IntAct/BioGRID) [PMID 26496610]; RECQL5 (BioGRID) [PMID 24981860]; RIOK1 (BIND) [PMID 15989967]; RNF20 (IntAct/BioGRID) [PMID 28514442, 33961781]; RNF40 (IntAct/BioGRID) [PMID 28514442, 33961781]; RNGTT (BIND) [PMID 15989967]; RPAP2 (IntAct/BioGRID) [PMID 24981860, 28514442]; RPL39 (BIND) [PMID 15989967]; RPRD1A (BioGRID) [PMID 24981860]; RPRD2 (BioGRID) [PMID 24981860]; SCAF4 (BioGRID) [PMID 24981860]; SCCPDH (IntAct/BioGRID) [PMID 28514442, 33961781]; SEC63 (BIND) [PMID 15989967]; SGK1 (BIND) [PMID 15989967]; SGPL1 (IntAct/BioGRID) [PMID 28514442, 33961781]; SKP1 (IntAct/DIP/BioGRID) [PMID 22479149]; SLC37A1 (BIND) [PMID 15989967].
MED21 interacts with SMARCA2 (HPRD) [PMID 9710619]; SMARCA4 (HPRD) [PMID 11780067]; SMARCB1 (BioGRID/HPRD) [PMID 9710619, 11780067]; SMARCC1 (HPRD) [PMID 9710619, 11780067]; SMARCC2 (HPRD) [PMID 9710619, 11780067]; SMARCD1 (HPRD) [PMID 9710619, 11780067]; SMARCE1 (HPRD) [PMID 11780067]; SMPDL3B (IntAct/BioGRID) [PMID 28514442]; SNX3 (BIND) [PMID 15989967]; SOD1 (BIND) [PMID 15989967]; SPAG5 (IntAct/BioGRID) [PMID 28514442, 33961781]; SRC (IntAct/BioGRID) [PMID 28514442, 33961781]; SREBF1 (BioGRID) [PMID 11834832]; SSC5D (IntAct/BioGRID) [PMID 25416956, 32296183]; STX8 (IntAct/BioGRID) [PMID 28514442, 33961781]; SYNJ1 (BIND) [PMID 15989967]; TACC2 (HPRD) [PMID 15175163]; TAF1 (HPRD) [PMID 11780067]; TARBP2 (IntAct/BioGRID) [PMID 20211142]; TBP (IntAct) [PMID 33707221]; TCERG1 (BioGRID) [PMID 9315662]; TFEB (BIND) [PMID 15989967]; TFF1 (BIND) [PMID 15989967]; TFG (HPRD) [PMID 11591653]; THRA (BIND/BioGRID/HPRD) [PMID 10198638, 15249124].
MED21 interacts with THRB (BIND/BioGRID/HPRD) [PMID 15249124]; TMEM50B (BIND) [PMID 15989967]; TNF (BIND) [PMID 15989967]; TNFAIP3 (BIND) [PMID 15989967]; TP53 (BioGRID) [PMID 10024883]; TRERF1 (BIND) [PMID 15989967]; TRIM27 (IntAct/BioGRID) [PMID 20211142]; TRIM72 (IntAct/BioGRID) [PMID 32296183]; TUBB (HPRD) [PMID 11780067]; ULBP2 (IntAct/BioGRID) [PMID 28514442, 33961781]; ULBP3 (BIND) [PMID 15989967]; URB1 (BIND) [PMID 15989967]; URB1-AS1 (BIND) [PMID 15989967]; UXT (BioGRID) [PMID 24981860]; VAMP3 (IntAct/BioGRID) [PMID 28514442, 33961781]; VAMP8 (IntAct/BioGRID) [PMID 28514442, 33961781]; VAV2 (IntAct/BioGRID) [PMID 18654987]; VDR (BioGRID) [PMID 10198638]; VTI1B (IntAct/BioGRID) [PMID 28514442, 33961781]; WRNIP1 (BIND) [PMID 15989967]; YES1 (IntAct/BioGRID) [PMID 28514442, 33961781]; ZC3H13 (BioGRID) [PMID 20133760]; ZMPSTE24 (IntAct/BioGRID) [PMID 28514442, 33961781]; ZNF655 (IntAct/BioGRID) [PMID 25416956]; ZSCAN1 (IntAct/BioGRID) [PMID 20211142].
MED21 is in a complex with ACTL6A (CORUM) [PMID 9710619]; BRCA1 (CORUM) [PMID 9159119]; CCNC (CORUM) [PMID 9710619, 9734358, 10024883, 10198638, 10882111, 11834832 and 2 more]; CCNH (CORUM) [PMID 9710619]; CDK19 (CORUM) [PMID 15175163]; CDK8 (CORUM) [PMID 9710619, 9734358, 10024883, 10198638, 10882111, 11834832 and 2 more]; CREBBP (CORUM) [PMID 9710619]; DRAP1 (CORUM) [PMID 9710619]; EP300 (CORUM) [PMID 11867769]; ERCC2 (CORUM) [PMID 9159119]; ERCC3 (CORUM) [PMID 9159119, 9710619]; ESR1 (CORUM) [PMID 11867769]; ESR2 (CORUM) [PMID 11867769]; GTF2B (CORUM) [PMID 9159119, 9710619]; GTF2E1 (CORUM) [PMID 9159119, 9710619]; GTF2E2 (CORUM) [PMID 9159119]; GTF2F1 (CORUM) [PMID 9159119, 9710619]; GTF2F2 (CORUM) [PMID 9159119]; GTF2H1 (CORUM) [PMID 9159119, 9710619]; GTF2H2 (CORUM) [PMID 9159119]; GTF2H3 (CORUM) [PMID 9159119, 9710619]; GTF2H4 (CORUM) [PMID 9159119]; KAT2B (CORUM) [PMID 9710619]; MED1 (IntAct/CORUM) [PMID 10024883, 10198638, 10882111, 11834832, 11867769, 14576168 and 3 more]; MED10 (IntAct/CORUM) [PMID 9734358, 10198638, 10882111, 11867769, 14576168, 14681455 and 2 more].
MED21 is in a complex with MED11 (IntAct/CORUM) [PMID 14576168, 14681455, 15175163, 35725906]; MED12 (CORUM) [PMID 10198638, 10882111, 11834832, 11867769, 15175163]; MED13 (CORUM) [PMID 10198638, 10882111, 11834832, 11867769, 14576168, 15175163]; MED13L (CORUM) [PMID 14576168, 15175163]; MED14 (IntAct/CORUM) [PMID 9734358, 10024883, 10198638, 10882111, 11834832, 11867769 and 4 more]; MED15 (IntAct/CORUM) [PMID 11834832, 14576168, 14681455, 15175163, 35725906]; MED16 (IntAct/CORUM) [PMID 10198638, 10882111, 11867769, 14576168, 14681455, 15175163 and 1 more]; MED17 (IntAct/CORUM) [PMID 10198638, 10882111, 11834832, 11867769, 14576168, 14681455 and 2 more]; MED18 (IntAct/CORUM) [PMID 14576168, 14681455, 15175163, 35725906]; MED19 (IntAct/CORUM) [PMID 14576168, 14681455, 15175163, 35725906]; MED20 (IntAct/CORUM) [PMID 10882111, 11867769, 14576168, 14681455, 15175163, 35725906]; MED22 (IntAct/CORUM) [PMID 14576168, 14681455, 15175163, 35725906]; MED23 (IntAct/CORUM) [PMID 9734358, 11834832, 11867769, 14576168, 14681455, 15175163 and 1 more]; MED24 (IntAct/CORUM) [PMID 10024883, 10198638, 10882111, 11834832, 11867769, 14576168 and 3 more]; MED25 (IntAct/CORUM) [PMID 11834832, 14576168, 14681455, 15175163, 35725906]; MED26 (IntAct/CORUM) [PMID 11834832, 14576168, 14681455, 15175163, 35725906]; MED27 (IntAct/CORUM) [PMID 10198638, 10882111, 14576168, 14681455, 15175163, 35725906]; MED28 (IntAct/CORUM) [PMID 14681455, 15175163, 35725906]; MED29 (IntAct/CORUM) [PMID 14576168, 14681455, 15175163, 35725906]; MED30 (IntAct/CORUM) [PMID 14576168, 14681455, 15175163, 35725906]; MED31 (IntAct/CORUM) [PMID 10024883, 10198638, 10882111, 14576168, 14681455, 15175163 and 1 more]; MED4 (IntAct/CORUM) [PMID 10198638, 14576168, 14681455, 15175163, 35725906]; MED6 (IntAct/CORUM) [PMID 9734358, 10024883, 10198638, 10882111, 11834832, 11867769 and 4 more]; MED7 (IntAct/CORUM) [PMID 10882111, 11834832, 11867769, 14576168, 14681455, 15175163 and 1 more]; MED8 (IntAct/CORUM) [PMID 14576168, 14681455, 15175163, 35725906].
MED21 is in a complex with MED9 (IntAct/CORUM) [PMID 14681455, 15175163, 35725906]; NCOA1 (CORUM) [PMID 11867769]; OPA1 (CORUM) [PMID 14576168]; PCSK4 (CORUM) [PMID 9710619]; POLR2A (CORUM) [PMID 9159119, 9710619]; POLR2B (CORUM) [PMID 9159119]; POLR2C (CORUM) [PMID 9159119]; POLR2D (CORUM) [PMID 9159119]; POLR2E (CORUM) [PMID 9159119]; POLR2F (CORUM) [PMID 9159119]; POLR2G (CORUM) [PMID 9159119]; POLR2H (CORUM) [PMID 9159119]; POLR2I (CORUM) [PMID 9159119]; POLR2J (CORUM) [PMID 9159119]; POLR2K (CORUM) [PMID 9159119]; POLR2L (CORUM) [PMID 9159119]; SMARCA2 (CORUM) [PMID 9710619]; SMARCA4 (CORUM) [PMID 9710619]; SMARCB1 (CORUM) [PMID 9710619]; SMARCC1 (CORUM) [PMID 9710619]; SMARCC2 (CORUM) [PMID 9710619]; SMARCD1 (CORUM) [PMID 9710619]; SMARCE1 (CORUM) [PMID 9710619]; TBP (CORUM) [PMID 9159119, 9710619]; THRA (CORUM) [PMID 10198638].
MED21 is in a complex with THRAP3 (CORUM) [PMID 10198638, 10882111].